# synaptic membrane

Organism: Bos taurus
Source: Gene Ontology annotations
Aspect: cellular component
Evidence codes: IBA biological aspect of ancestor; IEA electronic annotation; ISS sequence or structural similarity

A specialized area of membrane on either the presynaptic or the postsynaptic side of a synapse, the junction between a nerve fiber of one neuron and another neuron or muscle fiber or glial cell.

Genes annotated directly (7):
- ADAM10 (ADAM metallopeptidase domain 10): is active in, IBA | located in, IEA
- CHRNA3 (cholinergic receptor nicotinic alpha 3 subunit): located in, IEA; ISS
- CHRNA5 (cholinergic receptor nicotinic alpha 5 subunit): located in, ISS; IEA
- CHRNB4 (cholinergic receptor nicotinic beta 4 subunit): located in, IEA; ISS
- KCNK1 (potassium two pore domain channel subfamily K member 1): located in, ISS; IEA
- SRPX2 (sushi repeat containing protein X-linked 2): located in, ISS
- TMEM240 (transmembrane protein 240): is active in, IBA | located in, IEA

Genes annotated directly: located in, IEA (17):
LOC112441549, CHRNB2, RIMS4, CHRNA2, CHRNA4, ADGRL2, SORCS3, LRRC4B, CHRNA10, LRRC4C, LRRC4, GPHN, CHRNA9, CHRNB3, CHRNA6, DLG4, GRIN2A

Genes annotated directly: is active in, IEA (4):
- A0AAF6YH10
- ATG9A (autophagy related 9A)
- NCAM2 (neural cell adhesion molecule 2)
- NIPSNAP1 (nipsnap homolog 1)

Genes annotated directly: is active in, IBA (5):
PALM, PDE2A, PNOC, SYDE1, SYDE2

Further genes annotated to more specific terms (247):
TMEM108, LIN7C, LRFN3, GRID2, LOC518612, GABRA6, GRM2, NLGN2, GLRB, ADGRL3, LIN7B, ZC4H2, SHANK1, STX1B, MKLN1, NRXN2, CNTNAP4, GABRB1, CNTN1, NTNG2, GABRG2, SHISA8, NETO1, GLRA3, LOC616094,
LHFPL4, DMD, GRID2IP, GABRG1, GABRA4, LRRTM1, ERBIN, GRM5, GPR179, CBLN1, FGF22, ROBO2, NAPEPLD, TAMALIN, SYAP1, KCNB1, GRIN3A, KCNT1, CACNA2D1, KCTD12, ABHD6, DAG1, PLPPR4, CACNG8, SLITRK5,
SEMA4C, PDLIM4, DAGLA, GRIA4, EPHB2, GLRA1, KCND1, NTNG1, CACNA2D3, ABHD17A, PTPRS, FMR1, SRGAP2, PICK1, CADM3, A0AAA9T5B9, CLSTN3, DTNBP1, ASIC1, SUSD4, CHRM5, GRIK4, GRIN2D, GRID1, SYNDIG1,
STX19, CHRNG, GRIA1, GABRB3, ADCY1, C1QB, RPH3A, F1MHU6, ICAM5, CLSTN1, NTM, GRIK3, NSG1, CRHR1, RGS7BP, PTPRO, CACNG3, DOK7, CACNA1C, ANO1, GRIN1, NRP2, CACNG4, KCNC1, GRIK5,
CHRNA1, GAD2, KCNJ3, PCDH8, ERBB2, GABRA5, HTR3C, CHRNA7, GABRA3, UTRN, LRRC7, GRIA3, ANK2, DNAJA3, LRRTM4, SLITRK1, HTR3B, GABRR3, SORCS2, GPR158, GABRE, CHRM2, GABRA1, ATAD1, CACNA1A,
SLITRK3, EPHA4, VANGL2, NLGN1, ANK3, KCNC3, CNTN5, SHISA9, NRXN3, GRM7, IGSF9B, SHISA6, GPR151, SYP, KCNMA1, GSG1L, CLCN2, KCNJ9, KCTD8, DGKB, CPLX3, ADGRL1, CHRNB1, DRD2, NECTIN3,
GLRA4, RGS9, KCND2, SLC4A8, SLC8A1, PCDH17, CNTN2, GABRR2, CACNG5, NOTCH1, SEMA4B, LRFN1, MPP4, ELFN2, NSG2, GABRB2, CHRND, IL31RA, ADGRB3, LRFN2, LRFN4, ATP2B2, ABHD17B, SYT7, GABRG3,
HTR1B, RIMS1, IQSEC3, ITGB3, ADCY8, GRIN2C, KCTD16, CACNG7, SLC12A5, GPER1, SIGMAR1, LIN7A, ASIC2, GRIN2B, CLSTN2, LRFN5, VWC2, CRKL, FLRT3, NECTIN1, SLC6A2, TRAPPC4, GABRA2, KCNC2, EFNB2,
CLMP, RAPSN, HTR3A, LRRTM3, CHRM3, SLC8A2, NRXN1, CNTN6, MPP2, GABBR2, SCRIB, GRIK1, GABBR1, F2R, FLRT2, DCC, CSMD2, ELFN1, ATP6AP2, KCNH1, GRM1, IGSF21, UNC13C, ANO2, CNR1,
CHRM1, P2RX1, DLG2, HCN1, CHRNE, FAIM2, GRIN3B, SLC6A6, TENM2, RAC1, OTOF, ABHD17C, NETO2, GRIA2, ATP2B1, CHRM4, MUSK, EFNB3, LPAR2, TRPV1, TMUB1, PRRT1

Identifier: GO:0097060
Parent terms: is a plasma membrane region; part of synapse
Child terms with annotated genes: dendritic spine membrane (10); presynaptic membrane (82); postsynaptic membrane (217); presynaptic active zone membrane (16); extrinsic component of synaptic membrane (4); postsynaptic specialization membrane (96)
